Organism: Homo sapiens
Source: miEAA, miRTarBase mature

microRNAs (2):
- hsa-miR-132-3p
- hsa-miR-335-5p

microRNA set: POLK
